Organism: Candida albicans SC5314
Source: Candida Genome Database phenotype annotations

Genes whose perturbation gives this phenotype (18):
- MYO5 (myosin 5): null, homozygous diploid, classical genetics, defective fluid-phase endocytosis PMID:16896210; null, homozygous diploid, classical genetics PMID:15470256; null, homozygous diploid, classical genetics, defect in uptake of low concentrations of histatin-5 antimicrobial salivary peptide into the vacuole PMID:18974864
- VPS34 (phosphatidylinositol 3-kinase): null, homozygous diploid, classical genetics, prevacuole to vacuole transport is blocked PMID:11223944
- VPH2 (Vph2p): null, homozygous diploid, classical genetics PMID:29522815
- VRP1 (Vrp1p): null, homozygous diploid, classical genetics PMID:20656786
- PAN1 (Pan1p): repressible, heterozygous diploid, classical genetics, strong defect in uptake of FM4-64 PMID:17431925
- RVS167 (amphiphysin): null, homozygous diploid, classical genetics, the endocytic marker FM4-64 is internalized to a lesser extent than in wild type PMID:19596778
- SNF7 (ESCRT-III subunit protein): null, homozygous diploid, classical genetics, abolished delivery of FM 4-64 to the vacuole PMID:20026677; null, homozygous diploid, classical genetics, defect in uptake of low concentrations of histatin-5 antimicrobial salivary peptide into the vacuole PMID:18974864
- TFP1 (H(+)-transporting V1 sector ATPase subunit A): null, homozygous diploid, classical genetics PMID:25220074
- PEP7 (Pep7p): null, homozygous diploid, classical genetics, defect in uptake of lipophilic dye (FM4-64); decreased vacuolar staining with wild-type prevacuolar  PMID:17005990
- VMA6: null, homozygous diploid, classical genetics PMID:29522815
- CLC1 (Clc1p): null, homozygous diploid, classical genetics, specifically clathrin-mediated endocytosis PMID:40695824
- RVS161 (amphiphysin-like protein): null, homozygous diploid, classical genetics, the endocytic marker FM4-64 is not internalized PMID:19596778
- ENT2: null, homozygous diploid, classical genetics PMID:34585966
- ARP2 (actin-related protein 2): null, homozygous diploid, classical genetics, specifically clathrin-mediated endocytosis PMID:40695824
- SLA1 (cytoskeletal protein-binding protein): null, homozygous diploid, classical genetics PMID:22787279
- ABG1 (Abg1p): repressible, heterozygous diploid, classical genetics, lucifer yellow assay for endocytosis PMID:19175413
- SLA2 (Sla2p): null, homozygous diploid, classical genetics, defective fluid-phase endocytosis PMID:16896210
- VPS36 (ESCRT-II subunit protein): null, homozygous diploid, classical genetics, defect in uptake of low concentrations of histatin-5 antimicrobial salivary peptide into the vacuole PMID:18974864

Phenotype: endocytosis: decreased
The uptake and delivery of external materials or membrane constituents by the invagination of a small region of the plasma membrane to form a new membrane-bounded vesicle.
